positive regulation of NK T cell proliferation
Sus scrofa, Gene Ontology annotations

Any process that activates or increases the frequency, rate or extent of natural killer T cell proliferation.

Identifier: GO:0051142
Synonyms: positive regulation of natural killer T cell proliferation; positive regulation of natural T cell proliferation; positive regulation of NK T lymphocyte proliferation; positive regulation of NK T-cell proliferation; positive regulation of NK T-lymphocyte proliferation; positive regulation of NKT cell proliferation
Parent terms: is a positive regulation of alpha-beta T cell proliferation; is a positive regulation of NK T cell activation; is a regulation of NK T cell proliferation
Regulates: positively regulates NK T cell proliferation
Aspect: biological process
Evidence codes: IEA electronic annotation

Genes annotated directly: involved in, IEA (4):
- IL12B (interleukin 12B)
- IL18 (interleukin 18)
- IL23A (interleukin 23 subunit alpha)
- RASAL3 (RAS protein activator like 3)
